# UDP-glucose:hexose-1-phosphate uridylyltransferase activity

Organism: Sus scrofa
Source: Gene Ontology annotations
Aspect: molecular function
Evidence codes: IBA biological aspect of ancestor; IEA electronic annotation

Catalysis of the reaction: alpha-D-galactose 1-phosphate + UDP-D-glucose = alpha-D-glucose 1-phosphate + UDP-D-galactose.

Genes annotated directly (1):
- GALT (galactose-1-phosphate uridylyltransferase): enables, IEA; IBA

Identifier: GO:0008108
Parent terms: is a uridylyltransferase activity
